# distal arthrogryposis type 3

Organism: Rattus norvegicus
Source: Alliance of Genome Resources disease annotations
Evidence codes: IEA electronic annotation

A distal arthrogryposis characterized by distal arthrogryposis with short stature and cleft palate that has material basis in heterozygous mutation in the PIEZO2 gene on chromosome 18p11.22-p11.21.

Associated genes (1):
- Piezo2 (piezo-type mechanosensitive ion channel component 2): implicated via orthology, IEA based on PIEZO2 (Hsa)

Identifier: DOID:0111607
Synonyms: camptodactyly, cleft palate, and clubfoot; camptodactyly-cleft palate-clubfoot syndrome; DA3; distal arthrogryposis multiplex congenita, type 2a; distal arthrogryposis multiplex congenita, type IIa; Gordon syndrome
Parent terms: is a distal arthrogryposis; is a autosomal dominant disease; is a clubfoot; is a cleft palate; is a Congenital Hand Deformities
